PAX8 (paired box 8)
Homo sapiens, ChEA3 tissue library, retina

Content: genes co-expressed with the factor in samples of this tissue

Co-expressed genes (300):
SLCO4A1, IRAK2, TIMD4, HAVCR1, AC013467.1, DRC10, CLDN1, RP11-429A20.2, EREG, PAX2, AC013444.1, RP13-492C18.2, DUXAP8, AIMP1P2, EIF3FP1, NEURL3, NFU1P2, PDZK1IP1, CDCP1, PLEK2, ARHGEF34P, HOXD10, RP11-686G8.1, RAB3D, ZNF587P1,
MRPL42P6, H2AB3, HMGB2P1, CDC42P1, PRKAG2, TNFSF18, HORMAD1, NDUFA9P1, HOXD9, HELZ2, SHH, DUXAP9, IL6, RP11-391L3.5, RPL23AP2, LAMB3, CLIP2, RP11-191L9.5, FDX1P1, RARRES2P6, AL356585.1, AL356585.2, SLC48A1, IL17C, HNF1B,
HOXD11, GDF15, HOXD8, RP11-365D23.4, RBPMSLP, OR2A7, RAB19, CXCL2, ERBB3, AADACL2, HSPE1P26, AC013410.1, CCNJP2, KLRC2, DNAJB6, TCL1B, RP11-613E4.5, TRIML2, ADGRG6, ICAM1, RP11-87N3.6, GPRC5D, CD40, CPSF1P1, RELB,
RP11-1029F8.1, FLNB, IER3, RAPGEF3, RP11-164H5.1, GNL3L, RP5-1049G16.4, CATSPERZ, OSMR, PISD, CCL20, ITGB3, RP11-758B24.1, PSORS1C2, SERBP1P4, AC002075.3, RP11-182I10.1, RP11-231N9.1, ARHGEF5, MYEOV, TNF, COX6CP1, SFTPA1, WNT7B, RPS5P2,
SLC16A5, CXCL1, PLAU, PIP5KL1, NCOA3, AC007919.19, SECTM1, YBX1P8, KLRC3, RP11-403I13.10, RP11-314N13.10, CBS, RBM22P3, DFFA, FGD6, RP1-169P22.2, RP11-274J7.3, RPS6KA1, ASLP1, RP11-467P22.5, RP11-129B9.2, GCNT7, IFITM9P, GALNS, LAT2,
RP11-182I10.2, RP11-864N7.2, AK3P5, RP6-191P20.3, NDUFB10P2, SFN, ECE1, AKR1B1, ATP6V0E1P1, AREG, PABPC1L, BTF3P6, HMSD, NUGGC, BLZF2P, TYMP, LAMC2, NFAT5, RP11-248E9.7, RP11-1029M24.4, AQP7P1, SFTPA2, ACTL11P, EGFR, NBEAP3,
PDHA1P1, CTD-2331H12.8, CTA-313A17.2, ZFP64, RP1-308E4.1, MOCOS, UGT2B7, CTD-2372A4.1, NUAK2, ERFE, RIGI, ARHGEF16, RP13-492C18.1, RPL12P14, TARS1, TPT1P13, ARHGEF35, KLRC4, ADAT1, MICAL3, RP11-713C19.1, MOB3A, LRP5L, NLRP3P1, PRSS22,
ABCC3, CT45A3, KIRREL1, BLACE, RP11-487E1.2, TGFA, RP11-466H18.1, AC012066.1, RP11-451F14.1, SERPIND1, MOB3C, ARHGAP8, RPL36AP33, SLFNL1, AL109923.1, CARS1P2, RP11-356I18.1, RESF1, CLDN11, DENND3, AC013410.2, RP11-22B10.3, CH507-9B2.1, FRMD8, FERMT1,
TINAGL1, COXFA4L3, TSPAN18, CDC25B, SUCNR1, ABTB2, RP3-323B6.1, AL589743.1, CASR, PTPRH, RBM17P2, TNFAIP2, USP31, BCAR3, RP11-643A5.1, FDPSP3, EBI3, RP1-168P16.3, CXCL8, BAIAP2L1, PSD4, JAK1, PM20D1, ENTPD2, SPDYE17,
RP11-3K24.2, RP11-312P21.2, HAS3, GRB7, RP11-161H23.10, SHC1, RP5-1173P7.1, FLCN, TM4SF19, BOLL, NDUFA3P1, BANF1P1, ZNFX1, HIGD1AP16, ANKRD20A11P, RP4-620E11.4, ULBP1, ASIP, HOXC9, TRIM25, ARAFP1, RP13-39P12.2, VN1R35P, NF1P2, RPL36AP41,
RP4-597J3.1, SPATC1, AC003080.4, MTMR12, PADI2, YARS1, RP11-210K20.6, FAM133CP, CLDN4, RP11-646D13.1, RP4-803A2.2, KLHDC4, RP11-303G3.6, GAPDHP39, LRRN4, RPL7P57, TOP1MT, CRIP1, ITCH, RP11-479F13.1, PLP2, PPIAP16, LOC102724560, B4GALNT3, HTR1DP1,
TEX13B, RP11-268G12.2, RHOF, HIGD1AP6, SNX9, ME2P1, RP11-55J15.2, FBLIM1, METTL27, RP11-829H16.5, RBMX2P2, CD37, CTD-2535L24.2, KIAA1671, DOCK4, LTB, SBNO2, DRC4, TMEM40, RNF213, AC005488.11, BUD31P2, RP11-687F6.4, DMKN, AP000304.12
